Organism: Candida dubliniensis CD36
Source: Gene Ontology annotations
Aspect: cellular component
Evidence codes: IEA electronic annotation

Genes annotated directly (2):
- CD36_03670 (succinate dehydrogenase membrane anchor subunit): located in, IEA
- SDH4 (Sdh4p): located in, IEA

Further genes annotated to more specific terms (19):
PRP13, CD36_43490, MSS51, PEL1, CD36_11050, CD36_20650, TOM40, CD36_51890, CD36_82240, CD36_35300, CD36_34200, CD36_18210, CD36_33000, CD36_35410, CD36_01370, RIP1, CD36_35526, HOG1, HSP60

GO term: mitochondrial envelope
The double lipid bilayer enclosing the mitochondrion and separating its contents from the cell cytoplasm; includes the intermembrane space.
Identifier: GO:0005740
Parent terms: is a organelle envelope; part of mitochondrion
Child terms with annotated genes: mitochondrial intermembrane space (3); mitochondrial membrane (16)
